Organism: Mus musculus
Source: Gene Ontology annotations
Aspect: molecular function
Evidence codes: IEA electronic annotation

Genes annotated directly (1):
- Wdr5 (WD repeat domain 5): enables, IEA

GO term: histone H3Q5ser reader activity
A histone reader that recognizes a histone H3 serotonylated at glutamine 5.
Identifier: GO:0140004
Synonyms: H3Q5-serotonin histone reader activity
Parent terms: is a histone H3 reader activity
